# positive regulation of antifungal innate immune response (GO:1905036)

Organism: Homo sapiens
Source: miEAA, GO Annotations indirect mature

microRNAs (23):
- hsa-miR-1247-3p
- hsa-miR-128-3p
- hsa-miR-155-5p
- hsa-miR-192-3p
- hsa-miR-2467-3p
- hsa-miR-296-3p
- hsa-miR-3125
- hsa-miR-339-5p
- hsa-miR-34a-5p
- hsa-miR-3657
- hsa-miR-3916
- hsa-miR-424-5p
- hsa-miR-4669
- hsa-miR-5587-3p
- hsa-miR-569
- hsa-miR-6090
- hsa-miR-6749-3p
- hsa-miR-6845-3p
- hsa-miR-6847-5p
- hsa-miR-6859-5p
- hsa-miR-7113-3p
- hsa-miR-9-5p
- hsa-miR-922
